# agammaglobulinemia 5

Organism: Homo sapiens
Source: Alliance of Genome Resources disease annotations
Evidence codes: IAGP association of genotype and phenotype

An agammaglobulinemia that has material basis in heterozygous mutation in the LRRC8A gene on chromosome 9q34.

Associated genes (1):
- LRRC8A (leucine rich repeat containing 8 VRAC subunit A): implicated, IAGP

Identifier: DOID:0080588
Synonyms: AGM5; autosomal dominant agammaglobulinemia 5; autosomal dominant agammaglobulinemia due to LRRC8A defect
Parent terms: is a autosomal dominant disease; is a agammaglobulinemia
